POLR2L human tf ARCHS4 coexpression
Homo sapiens, Enrichr library ARCHS4 TFs Coexp

Set type: genes whose expression correlates most with the named gene across public RNA-seq samples
Resource: http://amp.pharm.mssm.edu/archs4

Genes (299):
ATP5PD, C19orf53, RPL23A, NDUFB2, NDUFA13, DMAC1, MRPS24, MRPS15, RHOC, TMEM147, NDUFAF2, PSMB6, MRPL36, DAD1, PHLDA2, EIF4EBP1, NDUFA8, TRAPPC2L, S100A4, S100A16, APRT, MRPS18C, CAVIN3, COA3, ADRM1,
UQCRH, LSM7, IGFBP6, BANF1, PFDN2, TMEM14B, PTRHD1, UQCRQ, NDUFB10, DNAJC19, SPANXC, POLR2F, ATP5MF, NDUFA11, ATP5MC2, CHCHD1, STOML2, SMIM26, XAGE1A, C11orf98, ATP5ME, RNASEK-C17orf49, SELENOM, CMTM7, PSENEN,
RTRAF, COPE, POLR2G, COX5B, CST2, FIBP, ENY2, RPL21, MALSU1, RP11-196G11.1, POLR2I, RPL37A, POMP, RPS27L, PET100, NDUFA3, SOD1, SLIRP, SF3B5, RBX1, TSPO, TXNDC17, PARK7, PSMB7, MRPL21,
PIN4, NDUFB11, TMEM223, TMA7, RPL36, MRPL27, PSMD8, BOLA3, MIF, OST4, TMED9, SNU13, SPANXB1, UQCC5, NOP10, WDR83OS, CHCHD5, XAGE1B, RPS10, SNRPE, PSMB2, TMEM258, NDUFC1, BOLA2, UQCC2,
ATP5F1E, MRPS7, CKS1B, FAM174C, SNRPG, POLR2J, MGST3, RPA3, RPL35A, LAMTOR2, RPP21, RNF181, COX7C, RPLP2, BRK1, CISD3, AP2S1, NDUFB7, PEX14, SIVA1, NDUFB6, TIMM17B, CWC15, LSM4, COXFA4,
NDUFA12, CST4, SEC61B, HSD17B10, SF3B6, NHP2, MRPL43, MRPL14, MRPS21, TIMM13, ATP5PO, UQCR11, COX16, COX8A, MRPL51, MRPS12, SRA1, NDUFAF3, RPLP1, EIF6, NDUFB1, RNASEH2C, RAB13, RPS28, NDUFB3,
ROMO1, POP7, SNRPD3, EIF5AL1, RIN1, PHPT1, RPS14, COX6A1, ZNF771, DDT, PSMA7, PPIB, TOMM5, MRPL53, RCN3, UBA52, NDUFA6, NDUFS6, POLR2E, JOSD2, CIAO2B, NME2, MRPL11, ATP6V1F, TMEM11,
SNRPF, CISD1, DPY30, CUTA, OTUB1, COX6B1, COX17, ATOX1, POLD4, CST1, COX14, FKBP2, MRPL2, ELOB, COX4I1, SELENOH, FAU, MEA1, MRPL20, SNRPC, RPL41, NDUFS8, SNRPD2, COX7B, GNG5,
TIMM10, RPL35, CNIH4, LGALS1, ATP5MC1, ATP5MJ, HIKESHI, CCDC167, UBL5, ATP6V0E1, TMEM14C, NEDD8, ARL2, ZNRD2, CHCHD3, HSPE1, COPS6, MYDGF, PSMC3, GADD45GIP1, COX7A2, BLOC1S1, RPL36AL, DCTPP1, NDUFB4,
SSBP1, RAB34, NAA38, ATP5MK, LSM2, KGD4, STRA13, PSMB1, HINT1, LSM3, RABAC1, RPS19, RRAS, PFDN5, LAMTOR1, SH3BGRL3, BOLA2B, NDUFC2-KCTD14, TRMT112, TMEM256, IFI27L2, MRPL12, TOMM6, NUDT1, NDUFA2,
MRPS6, BUD31, RP11-977G19.10, RBIS, NDUFA1, HCFC1R1, FIS1, MRPL33, MYL6, CD63, PRELID1, ATP5PF, UQCR10, TIMM8B, RPS15, PLP2, MRPL17, PRDX4, POLE4, MT2A, ATP5IF1, LSMEM2, MICOS13, PHB1, VAMP5,
EMP3, CCDC124, MRPL52, TOMM7, GPX4, NME1, FAM86KP, MRPL13, SEM1, COA4, NDUFS5, RP4-613B23.5, COMMD6, AURKAIP1, S100A13, FKBP1A, NDUFAB1, LAMTOR4, ANAPC11, H2AJ, KCNK15, SNRPD1, OCIAD2, TMEM187
